Gene set: Ganglioside GQ1c (d18:0/12:0)
Species: Homo sapiens
Database: Harmonizome dataset HMDB Metabolites of Enzymes
Link: http://www.hmdb.ca/metabolites/HMDB11932
Set type: metabolite
Association: protein-metabolite associations by manual literature curation
Measurement: association by literature curation

Genes (39):
B3GALT5 B3GNT5 CD1A CD1B CD1C CD1D CD1E CPTP GBA2 GBGT1 GLTP GLTPD2 GM2A GPAA1 LBP NPC2 PIGA PIGB PIGC PIGF PIGG PIGH PIGK PIGL PIGM
PIGN PIGO PIGP PIGQ PIGS PIGT PIGU PIGV PIGW PIGX PIGY PIGZ PLEKHA8 PLEKHA8P1
